# ETS1 (ETS proto-oncogene 1, transcription factor) (part 4 of 8)

Organism: Homo sapiens
Source: UniBind robust binding sites
Method: ChIP-seq peaks with a well-placed motif match, within 1000 bases of a transcription start site; from most of the collection's experiments

Genes with a site, most supported first, continued:
MNMIP1, STK40, RRAGC, RRAGC-DT, C1orf50, ENSG00000283580, ERMAP, SVBP, TIE1, TESK2, ENSG00000288208, NASP, POMGNT1, LRRC41, UQCRH, TRABD2B, BTF3L4, ENSG00000283445, JUN, NFIA, DOCK7, DOCK7-DT, PGM1, CACHD1, DYNLT5,
SLC35D1, RPL10AP4, DDAH1, LRRC8D, ENSG00000272931, HFM1, CDC7, RPAP2, GLMN, TMED5, CCDC18, GCLM, CNN3, ENSG00000280040, AC093157.2, RNPC3, RNPC3-DT, CLCC1, TMEM167B, TMEM167B-DT, CFAP276, KCNC4, KCNC4-DT, AC245014.1, ACP6,
NBPF11, RFX5, RFX5-AS1, DENND4B, ADAR, MTX1, RIT1, PMF1, PMF1-BGLAP, MEF2D, NES, ARHGEF11, KIRREL1, PYHIN1, IGSF8, PEA15-AS1, MIR199A2, ENSG00000230630, ENSG00000273062, SOAT1, IER5, ENSG00000289589, RNASEL, LINC01686, LAMC2,
AL136987.1, RO60, UCHL5, KCNT2, ZBTB41, ENSG00000290127, C1orf53, ZNF281, CSRP1, CSRP1-AS1, ARL8A, ETNK2, FCMR, CD34, KCNH1, ENSG00000234233, RCOR3, NEK2, NEK2-DT, LPGAT1, LPGAT1-AS1, AL606468.1, CENPF, DNAH14, CDC42BPA,
NUP133, ENSG00000223635, ABCB10, SPRTN, EXOC8, NTPCR, MAP1LC3C, ENSG00000289055, ZBTB18, SMYD3, ENSG00000230813, LINC02897, ZNF672, ZMYND11, ENSG00000289882, ENSG00000233117, ASB13, ENSG00000270427, USP6NL, USP6NL-AS1, SUV39H2, ENSG00000272853, SKIDA1, AL158211.2, AL158211.4,
ARHGAP21, THNSL1, LOC105376478, ENSG00000289898, ZEB1-AS1, NRP1, FZD8, MIR4683, ENSG00000226808, SLC25A16, CCAR1, PRF1, CHST3, MICU1, ADK, AP3M1, ENSG00000277981, TSPAN14, ENSG00000271880, AL136982.7, ENSG00000272734, PTEN, KLLN, MLDHR, PANK1-AS1,
FGFBP3-AS1, PIK3AP1, LCOR, DNMBP, DNMBP-AS1, SLF2, AL138762.1, C10orf95-AS1, CFAP43, CACUL1, BAG3, ABRAXAS2, RASSF7, LMNTD2, DEAF1, ENSG00000287935, OSBPL5, LOC101927825, ZNF214, NLRP14, TUB, DENND2B, SBF2-AS1, PIK3C2A, NAV2,
ENSG00000270607, SVIP, AC006299.1, CCDC34, FBXO3, LINC02716, AMBRA1, FNBP4, ZBTB3, PLAAT3, ENSG00000289486, DNAJC4, ATG2A, SLC25A45, ENSG00000289259, LTBP3, RIN1, ZDHHC24, ACTN3, LRFN4, ENSG00000289343, NUDT8, CHKA, ENSG00000255236, LOC124902815,
GDPD5, ENSG00000255326, LINC02757, AP003119.1, PAK1, RSF1, AAMDC, LOC124902723, TMEM126A, ENSG00000288809, RAB38, MRE11, ANKRD49, PDGFD, CASP4, POU2AF1, CBL, AP001977.1, UBASH3B, LOC403312, DCPS, TIRAP-AS1, SENCR, AKAP3, NDUFA9,
ENSG00000255639, CD9, ENSG00000285238, PTPN6, FAM66C, AC006581.2, CLEC12A, H2AJ, ART4, BCAT1, ENSG00000255968, BMAL2, MRPS35, ENSG00000256377, LINC02406, AC006197.2, PCED1B, PCED1B-AS1, AC121338.1, CACNB3, FMNL3, TNS2-AS1, RARG, SLC61A1, TARBP2,
NCKAP1L, MYL6, MYL6B-AS1, ANKRD52, PTGES3, HSD17B6, PRIM1, NAB2, AGAP2, TSPAN31, SRGAP1, KICS2, AC025262.4, MSRB3, LINC02454, HELB, ENSG00000289173, KCNMB4, TPH2, OSBPL8, ENSG00000257526, CSRP2, PPP1R12A, PPP1R12A-AS1, ACSS3,
AC091214.1, KITLG, LOC105369885, GALNT4, ENSG00000270344, LINC02391, IKBIP, GLT8D2, NUAK1, FICD, LINC01498, SH2B3, NAA25, RPLP0, PXN-AS1, PXN, P2RX7, KDM2B, CDK2AP1, ATP6V0A2, DHX37, AC137590.2, GJB6, IFT88, LOC105370103,
FGF9, ENSG00000289860, LOC105370122, USP12, GTF3A, LNX2, SLC46A3, HSPH1, B3GLCT, N4BP2L2, STARD13, LHFPL6, FOXO1, ELF1, KBTBD7, ENSG00000289852, SERP2, LCP1, ENSG00000176124, DLEU2, FAM124A, RNY1P5, AL353660.1, TBC1D4, AC001226.1,
ENSG00000280734, TEX30, ANG, RNASE4, ENSG00000259171, TRAV22, HAUS4, MIR4707, SLC7A8, HOMEZ, BCL2L2-PABPN1, THTPA, RNF31, ENSG00000259529, RNU6-8, RALGAPA1, MIA2, MIA2-AS1, KLHDC1, SOS2, SAV1, GNPNAT1, GNPNAT1-DT, DLGAP5, SIX1,
PPP1R36, MIR625, GPHN, ENSG00000271697, ZFYVE26, AC004817.3, ENSG00000252839, ENSG00000258376, NRXN3, ENSG00000284959, AL136040.2, ENSG00000259053, HHIPL1, LINC02285, LOC124903386, AL118558.3, ENSG00000289482, TNFAIP2, ENSG00000259717, AKT1, LOC124903398, CRIP2, CRIP1, ENSG00000257341, IGHV3-7,
AC127522.1, LINC02352, LINC02915, RPUSD2, RAD51, RAD51-AS1, DNAJC17, ZFYVE19, TYRO3, SERF2, AC090527.3, SQOR, SLC12A1, CTXN2, ENSG00000259235, RFX7, TCF12, ENSG00000285253, TCF12-DT, RORA, APH1B, ENSG00000259347, MAP2K5, MAP2K5-DT, ENSG00000289998,
MYO9A, SENP8, ARIH1, ENSG00000261423, ENSG00000275527, PRMT2IP, SIN3A, ETFA, SH2D7, SKIC8, AC090607.5, CHRNA5, MESD, ENSG00000260608, BNC1, PDE8A, ENSG00000291212, AKAP13, MFGE8, POLGARF, ZNF774, AC021422.1, FAM174B, LUNAR1, STUB1,
STUB1-DT, AC009041.1, NHERF2, ABCA3, ABCA17P, TEDC2, ENSG00000260874, ENSG00000260565, HCFC1R1, THOC6, LOC124900372, IL32, ZNF597, MGRN1, RMI2, LOC105371083, LITAF, MOSMO, AC092119.3, USP31, RBBP6, XPO6, ENSG00000198106, ENSG00000289029, QPRT,
C16orf54, AC009133.3, ENSG00000261416, ITGAL, RNF40, CFAP119, CTF1, DNAJA2, DNAJA2-DT, HERPUD1, LOC388282, FBXL8, VAC14, HCCAT5, AC009053.2, PDPR2P, BCAR1, VAT1L, ATMIN, ENSG00000260213, GAN, ENSG00000289067, MPHOSPH6, ENSG00000261029, MLYCD,
ENSG00000261471, COTL1, AC126696.1, AC092120.1, TLCD3A, PAFAH1B1, CTNS, SHPK, ENSG00000262304, P2RX5, P2RX5-TAX1BP3, PIMREG, ENSG00000274114, ENSG00000290366, BCL6B, DLG4, TNFSF12, TNFSF12-TNFSF13, TNFSF13, AC016876.3, NAA38, AURKB, LINC00324, RANGRF, MYH10,
HS3ST3B1, ZNF286A, ENSG00000255104, WSB1, MIR4522, SPAG5, ENSG00000227543, PROCA1, EVI2A, RFFL, ENSG00000275613, ACACA, TADA2A, ARHGAP23, LASP1, JUP, FKBP10, STAT3, CCDC43, ENSG00000279879, ENSG00000263293, OSBPL7, CDK5RAP3, SLC35B1, PDK2,
SPATA20, HLF, NOG, CUEDC1, MIR142, HSF5, RNFT1, RNFT1-DT, PECAM1, C17orf58, GALK1, TRIM65, AC087289.2, AC111182.1, ENSG00000267737, CBX8, CBX4, NPLOC4, AC132938.2, TYMS, ENSG00000176912, LINC00667, ENSG00000264575, AP001496.2, ZBTB14,
ENSG00000266149, NAPG, GNAL, NPC1, RNF138, AC011815.2, ENSG00000267583, IER3IP1, ENSG00000267228, SMAD7, CXXC1, SKA1, LOC105372126, NEDD4L, ENSG00000267597, RELCH, PIGN, CD226, ADNP2, TPGS1, RNU6-2, ADAMTSL5, TLE6, ENSG00000290068, UHRF1,
NDUFA11, VMAC, ENSG00000267314, ENSG00000267740, RFX2-AS1, MIR4748, SMARCA4, ZNF627, ZNF763, ZNF563, ZNF442, ZNF799, ENSG00000268744, TRIR, AC011446.3, PRKACA, SMIM46, SYDE1, OCEL1, NR2F6, JUND, MIR3188, HOMER3, ENSG00000269019, SUGP2,
ARMC6, ZNF14, ZNF430, ZNF738, LINC02965, HAUS5, HAUS5-DT, IGFLR1, ZNF146, ZNF565, ZNF585A, ZFP30, EXOSC5, BCKDHA, ERF, ENSG00000268643, XRCC1, PINLYP, CEACAM16-AS1, MARK4, VASP, NAPA, RASIP1, AC011450.1, AC008655.2,
POLD1, ETFB, CLDND2, ZNF175, ENSG00000289967, ZNF841, ZNF578, AC010332.3, LOC122539214, ZNF888, ENSG00000269646, ZNF702P, ZNF761, TPM3P9, ENSG00000249189, LAIR1, SYT5, UBE2S, ZNF444, ZNF264, AC108488.1, RSAD2, CMPK2, TRIB2, AC009486.1,
AC009486.2, CYRIA, ENSG00000235911, DNAJC27, DNAJC27-AS1, ENSG00000289567, HADHA, HADHB, SELENOI, DPY30, ENSG00000288937, FEZ2, QPCT, CDC42EP3, AC010883.1, CALM2, ENSG00000273269, EPCAM, SPTBN1, PRORSD1P, LOC100129434, SANBR, ENSG00000212978, DEMA1, VPS54,
MXD1, RTKN, EVA1A, KCMF1, PARTICL, RNF181, ENSG00000288858, POLR1A, PTCD3, ENSG00000283270, ZNF2, ENSG00000289685, ITPRIPL1, NCAPH, LINC02611, SLC20A1, ENSG00000237753, TSN, SAP130, LCT-AS1, KIF5C, LYPD6, NMI, WDSUB1, COBLL1,
STK39, SPC25, TLK1, DCAF17, METTL8, RAPGEF4, CDCA7, LOC100289479, CHRNA1, ENSG00000226363, AGPS, AGPS-DT, PRKRA, PJVK, GULP1, C2orf69, LOC101927687, CASP10, AC064836.3, BMPR2, ICA1L, ICOS, ADAM23, KANSL1L, CPS1,
IKZF2, AC079610.1, MARCHF4, AC021016.3, TTLL4, ANKZF1, ATG9A, FAM124B, ENSG00000289157, ITM2C, NUCLEOLIN, PDE6D, ACKR3, AC112721.2, NDUFA10, GPC1, D2HGDH, AC114730.1, ENSG00000233806, SIRPB1, ENSG00000226644, ENSG00000286022, AL121899.4, DNAAF9, PCNA,
BTBD3, BFSP1, KIZ, FRG1CP, ENSG00000291100, TM9SF4, ZNF341, LOC124904890, MYH7B, GSS, SPAG4, EPB41L1, BLCAP, ZHX3, PKIG, ELMO2, B4GALT5, PARD6B, RBM38, ENSG00000218018, ENSG00000176659, FNDC11, MIR99AHG, AP001172.2, GRIK1-AS3,
SCAF4, DONSON, CBR3, CBR3-AS1, TTC3, PIGP, DYRK1A, AP001437.1, AP001437.2, ENSG00000205622, HMGN1, ZBTB21, ZNF295-AS1, UBASH3A, MIR6815, CRKL, PRAME, PRAME-AS, SGSM1, XBP1, Z95114.4, CSF2RB, IL2RB, MICALL1, APOBEC3B,
ENSG00000225720, LOC101927202, ENSG00000235513, TOB2, ENSG00000289841, POLR3H, LOC101927344, SIRAL2, SMC1B, RIBC2, MIR6821, SELENOO, TRABD-AS1, MAPK11, ITPR1-DT, AC026202.2, RPUSD3, IL17RE, PRRT3, TATDN2, ENSG00000272410, ENSG00000289763, LINC02011, NR2C2, FGD5-AS1,
AC090948.2, ENSG00000228956, CMTM7, CRTAP, CLASP2, PLCD1, DLEC1, MYD88, EXOG, LOC105377035, ZNF620, VIPR1, SNRK, ZNF445, RTP3, C3orf62, IP6K1, UBA7, RBM5, SEMA3F, SEMA3F-AS1, TUSC2, STAB1, APPL1, HESX1,
CEP15, PTPRG-AS1, CPOX, ST3GAL6, ENSG00000239445, CD96, ADPRH, ENSG00000272967, FSTL1, PARP14, SEC22A, RAB7A, JMJD4P1, MBD4, IFT122, PIK3R4, NPHP3, NPHP3-AS1, NPHP3-ACAD11, CDV3, SLC35G2, PIK3CB, AC117383.1, PLSCR4, GYG1,
TM4SF1-AS1, RNF13, ENSG00000244541, AC117394.2, AC092943.2, GPR160, PLD1, DCUN1D1, MCCC1, YEATS2, SENP2, DNAJB11, TBCCD1, ENSG00000197099, ENSG00000260261, DLG1, DLG1-AS1, ZNF718, CTBP1, CTBP1-DT, NOP14, GRK4, STK32B, LINC02481, TBC1D14,
CFAP184, TADA2B, ZNF518B, ENSG00000287154, MED28, MED28-DT, ENSG00000289201, PI4K2B, SEPSECS, ENSG00000281501, RBPJ, TBC1D1, LIAS, RPL9, GNPDA2, TXK, KDR, STAP1, AC009570.1, DCK, CXCL3, ENSG00000289379, GPAT3, PPP3CA-DT, DKK2,
LEF1-AS1, TRAM1L1, TRPC3, TRPC3-AS1, FGF2, ANKRD50, HSPA4L, MFSD8, ABHD18, ENSG00000288785, TBC1D9, ENSG00000273472, INPP4B, AC097372.1, TMEM184C, ENSG00000251298, FNIP2, ENSG00000288728, WWC2, WWC2-AS2, TRAPPC11, RWDD4, LOC124900931, ENSG00000279908, AC022113.1,
C1QTNF3, DNAJC21, EGFLAM-AS5, TTC33, AC008875.1, ITGA2-AS1, MTREX, DHX29, IL6ST, IL6ST-DT, MAP3K1, DEPDC1B, ENSG00000287434, IPO11, NLN, SGTB, CENPH, ENSG00000280187, MCCC2, MAP1B, ENSG00000285804, MEF2C-AS1, GPR150, ELL2, CAMK4,
ZNF608, LMNB1, LMNB1-DT, ENSG00000249421, SLC22A4, SHROOM1, ZCCHC10, ENSG00000287054, PPP2CA, MIR3661, ENSG00000270177, ENSG00000272772, UBE2B, ENSG00000273345, CAMLG, KLHL3, RPL36P11, PCDHAC2, AC010223.1, AC005618.1, RELL2, HDAC3, FCHSD1, AFAP1L1, ARHGEF37,
CCDC69, SOX30, C5orf52, CCNJL, UBTD2, ERGIC1, NSD1, TMED9, CNOT6, AC008443.4, LYRM4-AS1, AL031123.2, AL136361.1, RREB1, GCNT2, EDN1, MCUR1, CD83, ATXN1, ENSG00000229931, ENSG00000289863, ENSG00000289981, H3C1, H2AC7, H2BC7,
ENSG00000282988, ENSG00000290055, ENSG00000290009, ZSCAN26, ENSG00000276302, ZNF311, ZDHHC20P1, NRM, VARS1, HSPA1A, HSPA1L, FKBPL, NOTCH4, SYNGAP1, BLTP3A, SRPK1, KCTD20, PXT1, MDGA1, GTPBP2, PTCHD4, AL353138.1, B3GAT2, LCA5, AL391840.3,
BCKDHB, IBTK, TBX18, SNHG5, ENSG00000286084, PDSS2, FOXO3, LAMA4, TSPYL1, DCBLD1, NUS1, ENSG00000289372, MCM9, AL137009.1, AL078600.1, RNF217, RNF217-AS1, TMEM200A, LINC03002, AHI1, AHI1-DT, LOC101928373, TNFAIP3, ENSG00000237499, PERP,
ADGRG6, FBXO30, EPM2A-DT, ENSG00000289851, PCMT1, ULBP2, AL450344.3, AL355297.2, MIR4466, SRP72P2, LINC02901, LPAL2, MPC1, ENSG00000261420, MIR3939, Z94721.1, PRKAR1B-AS1, EIF3B, BRAT1, CARD11, AC072054.1, WIPI2, USP42, BZW2, SNHG26,
IGF2BP3, ENSG00000289053, ENSG00000237004, FKBP9, AOAH, EPDR1, STARD3NL, ENSG00000290107, ENSG00000280890, SUMF2, ENSG00000277174, ERV3-1, ENSG00000282381, CCT6P1, LINC03006, CCT6A2P, ASL, RABGEF1P1, LAT2, ZP3, RSBN1L, APTR, AC003988.1, ABCB1, CDK6,
ENSG00000231170, TRRAP, SERPINE1, NFE4, ATXN7L1, BCAP29, AC004839.2, IFRD1, MET, CAPZA2, TSPAN12, AHCYL2, COPG2, AC234644.2, MKLN1-AS, CALD1, NUP205, RAB19, CUL1, SSPOP, ATP6V0E2, ATP6V0E2-AS1, NOM1, FDFT1, AC069185.1,
CTSB, DOK2, XPO7, DMTN, C8orf58, LOC105379321, RHOBTB2, ENTPD4, ENSG00000253390, WRN, PURG, POLB, AC090739.1, ENSG00000253688, SNTG1, LOC105375840, XKR4, AC068389.1, ARMC1, TRAM1, LACTB2-AS1, LY96, RNU6-1300P, LOC101927040, FABP5,
CA13, ENSG00000258256, RUNX1T1, CCNE2, TP53INP1, AP003472.2, CTHRC1, ZHX1, LOC101927588, PCAT2, EFR3A, ENSG00000289050, SLC45A4, PTP4A3, PARP10, CPSF1, AC233992.3, AL158832.1, AL137071.1, BRD10, MIR4665, MPDZ, NFIB, ADAMTSL1, CDKN2B-AS1,
AL449423.1, TEK, DCTN3, SIGMAR1, IL11RA, ENSG00000288583, DNAJB5-DT, UNC13B, SIT1, GNE, ENSG00000237529, IDNK, CDK20, SPIN1, AL158071.4, ANKRD19P, LOC101929748, ENSG00000288271, PHF2, AL589843.1, ANKS6, ENSG00000277465, FKTN, FKTN-AS1, ZNF462,
ELP1, ABITRAM, UGCG, ZNF883, ENSG00000291094, BSPRY, FPGS, CIZ1, ENSG00000273249, WDR5, UAP1L1, DIPK2B, ENSG00000231566, TIMP1, FAM156A, LINC01278, CXCR3, KLHL4, TRMT2B, SH2D1A, SMARCA1, ZNF280C, SMIM10, MMGT1, SLC9A6,
EOLA1-DT, EOLA1, ENSG00000241489, EOLA2, EOLA2-DT, TREX2, HAUS7, ENSG00000232725, IDH3G, SSR4, DKC1, DDX3Y, MTND2P28, MTND1P23, ISG15, AL645608.1, MIB2, AL691432.2, LOC124903824, ARHGEF16, RPL22, MIR34AHG, LNCTAM34A, ENSG00000227959, AL137802.1,
CDA, ID3, STMN1, MIR3917, UBXN11, KDF1, SLC9A1, WDTC1, XKR8, AL512288.1, ATP5IF1, ENSG00000290123, EPB41, MATN1-AS1, SERINC2, PTP4A2, PHC2, ENSG00000233246, NCDN, KIAA0319L, TRAPPC3, AL591845.1, INPP5B, PPIEL, CCDC30,
TMEM269, CCDC24, RNF220, PLK3, CMPK1, DMRTA2, AL049637.2, ENSG00000225675, AL357673.2, ENSG00000237352, KANK4, ATG4C, ALG6, LINC01359, PDE4B, GNG12-AS1, PIGK, ENSG00000289212, ENSG00000284882, CTBS, MCOLN2, ZNHIT6, LRRC8B, AL596214.1, ZNF644,
BTBD8, BCAR3, FRRS1, CDC14A, VAV3, VAV3-AS1, GPSM2, GSTM4, AHCYL1, CD53, WNT2B, PTPN22, CD58, NBPF8, RNVU1-28, RNVU1-7, RNVU1-27, ENSG00000274265, ENSG00000289614, H2AC21, RPRD2, SEMA6C, ENSG00000289288, S100A4, ATP8B2,
AL353807.2, ENSG00000203761, GLMP, SLAMF8, SLAMF1, TSTD1, ENSG00000270149, DEDD, MIR5187, UQCRBP2, TADA1, MRPS14, ENSG00000230124, NCF2, EDEM3, RNF2, HMCN1, CAMSAP2, KIF21B, AL358473.1, NAV1, PPP1R12B, AL592146.2, GOLT1A, PIK3C2B,
TMCC2, DYRK3, DYRK3-AS1, RNU5A-8P, NTRAS, ENSG00000237980, VASH2, AL929091.1, GJC2, LOC124904535, H2AC25, H2BC26, FAM89A, TSNAX, TSNAX-DT, TSNAX-DISC1, ENSG00000287856, GPR137B, CHRM3-AS2, AL359764.2, CEP170, DRC8, ENSG00000272195, NLRP3, MANCR,
TUBAL3, MCM10, FAM107B, VIM, STAM, STAM-DT, LINC02643, ENSG00000279631, APBB1IP, BAMBI, SVIL-AS1, LOC105376473, MAP3K8, ENSG00000289874, ENSG00000289412, DEPP1, ZWINT, LOC124902546, IPMK, ENSG00000228065, HNRNPH3, PBLD, COL13A1, TYSND1, PCBD1,
DDIT4, DDIT4-AS1, LRMDA, AC010997.2, ENSG00000226659, WAPL, WAPL-DT, SNCG, AL138767.1, PAPSS2, ACTA2, FAS, FGFBP3, HELLS, PDLIM1, CCNJ, FRAT1, ZDHHC16, EXOSC1, GOLGA7B, GOLGA7B-DT, ERLIN1, NDUFB8, ENSG00000255339, NPM3,
ENSG00000273485, CALHM2, ENSG00000234699, HABP2, LOC101927692, FHIP2A, PDZD8, FAM24B, C10orf88B, BUB3, CTBP2, AL157888.1, LRRC56, TMEM80, PIDD1, CHID1, LSP1, FHIP1B, CNGA4, PPFIBP2, CYB5R2, AKIP1, DENND5A, WEE1, ENSG00000289518,
LINC02709, ENSG00000255400, MICAL2, TEAD1, BMAL1, ENSG00000290083, NUCB2, NCR3LG1, AC124798.2, KIF18A, PAX6, LINC02722, PRR5L, IFTAP, RAG2, TSPAN18, ENSG00000254601, OR4D9, PATL1, ENSG00000254952, CD6, CD5, ENSG00000254454, EEF1G, ENSG00000288852,
SNX15, SLC22A20P, FRMD8, RELA, RELA-DT, PACS1, AP006287.2, AP001107.3, CD248, RBM4B, SPTBN2, RAD9A, CORO1B, NDUFV1, NDUFV1-DT, AP000879.2, IL18BP, MIR3165, RNF169, EMSY, EMSY-DT, CAPN5, SYTL2, ME3, AMOTL1,
ACAT1, AP002433.1, PPP2R1B, DIXDC1, TTC12, TTC12-DT, CD3E, CD3D, AP001267.4, IFT46, H2AX, HINFP, NLRX1, C1QTNF5, SC5D, LINC02725, ETS1, MIR6090, CACNA2D4, ENSG00000255966, LPCAT3, AC018653.3, CREBL2, RPL37AP9, DERA,
SPX, IRAG2, RASSF8, RASSF8-AS1, FAR2-AS1, PKP2, YAF2, SLC38A2, SLC48A1, TMEM106C, ENSG00000279840, ZNF641, AC090115.1, LMBR1L, SPATS2, PRPF40B, DIP2B, TMT1A, ENSG00000289695, ACVRL1, NR4A1, KRT80, SPRYD3, SOAT2, AC023509.3,
HNRNPA1, ORMDL2, SARNP, ACKR5, MBD6, AGAP2-AS1, TBC1D30, PAWR, LOC105369908, MRPL42, AC073655.2, HCFC2, VPS29, RAD9B, ENSG00000278993, PPTC7, HVCN1, TRAFD1, OAS2, DDX54, RITA1, SLC8B1, CABP1, ENSG00000289831, LOC105370047,
AACS, AC148477.4, ZDHHC20, CPAP, CDK8, LINC00426, ENSG00000215483, ENSG00000230710, ESD, ENSG00000287599, AL137060.3, ENSG00000233672, RNASEH2B, INTS6, RPS4XP16, NEK5, LOC101929657, DZIP1, FARP1, DOCK9, MIR623, ENSG00000285448, CLYBL, LINC00460, PRECSIT,
ATP11A, ENSG00000274922, TMEM255B, UPF3A, TTC5, AL356019.1, OSGEP, APEX1, PNP, ENSG00000259060, RBM23, ENSG00000237054, DHRS4, DHRS4-AS1, PSME2, CIDEB, FOXG1, ENSG00000257126, G2E3-AS1, HEATR5A, HEATR5A-DT, AL136298.1, EGLN3, SPTSSA, BRMS1L,
AL162311.3, AL133485.3, FERMT2, AL352979.4, BMP4, FBXO34, FBXO34-AS1, TMEM260, ACTR10, DAAM1, WDR89, LOC105370532, ENSG00000289290, PLEK2, AL391262.1, SUSD6, PCNX1, AC004828.1, PROX2, ENSG00000259687, IFT43, LINC02289, GALC, CALM1, ENSG00000287663,
CCDC88C, DICER1, DICER1-AS1, VRK1, SLC25A29, LINC02314, MOK, ENSG00000289917, KLC1, XRCC3, CLBA1, SNORD116-7, SNORD116-8, ARHGAP11B-DT, ARHGAP11B, MEIS2, LOC105370777, AC013356.3, RMDN3, VPS18, OIP5-AS1, MAPKBP1, JMJD7-PLA2G4B, JMJD7, AC020659.2,
EHD4, ENSG00000260282, PDIA3, CATSPER2P1, PATL2, MYEF2, LYSMD2, TMOD3, ENSG00000259709, MYO5C, AC018926.2, ALDH1A2, RNF111, LACTB, OAZ2, SPG21, PARP16, TIPIN, CLN6, GLCE, TLE3, PTPN9, MORF4L1, RASGRF1-AS1, TMED3,
TM6SF1, UBE2Q2P1, LINC00933, CRTC3, ENSG00000289464, CHSY1, NHLRC4, MCRIP2, TELO2, CRAMP1, JPT2, MSRB1, RPS2, ENSG00000255198, ENSG00000255513, SNORA78, AC108134.3, AC025283.2, GLIS2-AS1, UBN1, GLYR1, ABAT, TXNDC11, VPS35L, AC005632.3,
OTOA, UQCRC2, AC092119.2, LAT, TAOK2, TBC1D10B, ZNF688, AC002310.2, SRCAP, SRCAP-AS1, BCL7C, MIR762, ZNF843, ENSG00000280376, SIAH1, ZNF423, CNEP1R1, ENSG00000260249, AC018553.2, ENSG00000261439, CSNK2A2, SLC38A7, CDH5, AC027682.6, DUS2,
DDX28, PDXDC2P-NPIPB14P, PDXDC2P, ENSG00000290709, ZFHX3, TMEM170A, ENSG00000261717, RN7SKP190, MBTPS1, ENSG00000260018, GINS2, CLMB, MVD, SNAI3-AS1, SPIRE2, TUBB3, AC092143.2, URAHP, UBE2G1, SPNS3, AC127521.1, WSCD1, CHRNB1, CD68, SHBG,
BORCS6, SLC25A35, ARHGEF15, NDEL1, RAI1, ALKBH5, EPN2, ENSG00000263368, TMEM97, LOC101927018, MYO18A, TP53I13, ENSG00000290082, GIT1, AC104564.4, ANKRD13B, ENSG00000290928, C17orf75, ENSG00000267321, GGNBP2, MRM1, MSL1, ATP6V0A1, PLEKHH3, AC100793.2,
UBTF, GJC1, MAP3K14, EFCAB13, PNPO, ENSG00000234494, HOXB7, PHB1, NGFR, SPOP, MYCBPAP, AC021491.1, C17orf67, AKAP1, MIR4736, SEPTIN4-AS1, BCAS3, MRC2, LOC107985020, ENSG00000279369, TCAM1P, CEP112, PRKCA, PITPNC1, ENSG00000227036,
AC097641.2, ARMC7, UBALD2, USP36, CBX2, RPTOR, ENSG00000289764, LOC124904076, ENSG00000289182, TSPAN10, HEXD, OGFOD3, AP001178.1, SMCHD1, CBX3P2, TGIF1, ENSG00000265316, ANKRD20A5P, CYP4F35P, ZNF521, ENSG00000265008, ZSCAN30, ZNF271P, AC011815.1, TPGS2,
KIAA1328, SIGLEC15, C18orf54, STARD6, ZNF236, ZNF236-DT, HSBP1L1, RBFA, AC090360.1, PLPP2, CDC34, GZMM, BSG, ENSG00000267751, AC004156.1, ARID3A, ENSG00000288704, PWWP3A, ADAT3, SCAMP4, NCLN, EEF2, STAP2, HDGFL2, MYDGF,
TNFSF14, VAV1, TIMM44, AC010336.8, KANK2, ACP5, ENSG00000257355, ZNF878, CALR, NACC1, ADGRL1, ADGRE5, GIPC1, DNAJB1, HACL2, WIZ, ENSG00000279198, GTPBP3, PLVAP, BST2, BISPR, ENSG00000269145, SLC25A42, ZNF66, ENSG00000269107,
ENSG00000283201, AC092329.4, ZNF675, LSR, HCST, ZFP82, ZNF781, SPRED3, SARS2, MRPS12, FBXO27, EID2B, AC011500.3, DYRK1B, AKT2, CCDC97, LOC105372401, ZNF574, ENSG00000289115, EXOC3L2, EML2, RSPH6A, ARHGAP35, AC011466.1, SPHK2,
RPL18, HSD17B14, CD37, ENSG00000268157, MIR6800, ATF5, NUP62, MIR4751, ZNF473CR, ZNF473-AS1, SIGLEC17P, ZNF610, ZNF845, ZNF813, CDC42EP5, AC010327.8, ZNF580, ZNF471, ZIK1, TMEM18, TMEM18-DT, AC098828.2, KLHL29, ADGRF3, LRPPRC,
ENSG00000288707, ENSG00000234690, EML6, ENSG00000227799, CFAP36, AC012368.1, RN7SL635P, LINC01812, NFU1, SMYD5, MTHFD2, PCGF1, LOXL3, DOK1, LOC102724497, MRPL19, TCF7L1, AC062037.3, VAMP8, EIF2AK3-DT, IGKC, ENSG00000291142, ENSG00000288960, MRPS5, DUSP2,
ZAP70, TMEM131, CHST10, TBC1D8, TBC1D8-AS1, RNF149, MIR5696, CREG2, GCC2-AS1, RABL2A, RPL23AP7, ACTR3-AS1, ENSG00000226856, LOC105373604, BIN1, AC068282.2, PTPN18, LRP1B, ARHGAP15, ENSG00000232606, ENSG00000287115, LINC01931, RND3, CD302, AC009961.4,
MIR4785, GCA, CYBRD1, FKBP7, SESTD1, DNAJC10, ZSWIM2, COL5A2, NABP1, ENSG00000288900, ENSG00000230482, RFTN2, NBEAL1, CD28, CCNYL1, IDH1, IDH1-AS1, PECR, TMEM169, ENSG00000233143, LOC124906119, ZFAND2B, INHA, OBSL1, FARSB,
LOC105373953, TWIST2, ENSG00000235151, C20orf96, NRSN2-AS1, SOX12, NRSN2, LOC100289473, CPXM1, SLC4A11, CENPB, ENSG00000274949, CDS2, TMX4, ENSG00000229766, THBD, CST7, ENTPD6, AL078587.1, AL078587.2, COMMD7, ENSG00000285382, AHCY, SACK1D, TOP1,
UBE2C, NCOA5, PREX1, SNAI1, ADNP-AS1, ENSG00000291067, ENSG00000215440, PRELID3B, CABLES2, ENSG00000225978, HAR1B, ENSG00000274915, HELZ2, MIR6813, AP000477.2, ENSG00000231236, EVA1C, ENSG00000249209, CHAF1B, CLDN14, HLCS-AS1, ERG, ENSG00000289404, UMODL1, RNA5SP492,
PFKL, TRPM2, ITGB2-AS1, POFUT2, ENSG00000223768, C21orf58, PCNT, ENSG00000260924, ENSG00000289481, CLDN5, SEPTIN5, SEPT5-GP1BB, COMT, ENSG00000289564, RSPH14, C22orf15, MIR3199-2, Z93930.2, MORC2-AS1, AC005005.3, PLA2G3, DRG1, APOL6, APOL2, ENSG00000231467,
CYTH4, GCAT, POLR2F, C22orf23, POLR2F-AS1, PLA2G6, DDX17, APOBEC3D, LOC124905119, GRAP2, SLC25A17, RANGAP1, A4GALT, SCUBE1-AS1, SAMM50, GRAMD4, MOV10L1, TYMP, ARSA, ENSG00000289244, EGOT, BHLHE40, RPL13AP27, LINC00620, RFTN1,
PLCL2, EOMES, CCR4, SEC22C, HIGD1A, ENSG00000280571, PLXNB1, UCN2, ENSG00000228350, LAMB2, LINC03143, HYAL2, TEX264, LOC124906237, PCBP4, SPATA12, LMOD3, ZNF717, GBE1, CHMP2B, CRYBG3, ENSG00000282527, CLDND1, CLDND1-AS1, ENSG00000175841,
NFKBIZ, IFT57, ABHD10, SIDT1, ZBTB20, ENSG00000288896, AC092468.1, PLA1A, LOC124909426, ZXDC, MGLL, TMCC1, SRPRB, AC080128.2, PPP2R3A, MSL2, DBR1, GK5, TRPC1, WWTR1-AS1, WWTR1, AC117386.1, P2RY1, RAP2B, RNA5SP146,
SLC66A1LP, ZBBX, ENSG00000206120, SEC62, FHL1P1, TNFSF10, NLGN1, GNB4, RPL29P34, AC084211.1, ATP11B, FAM131A, ST6GAL1, RPL39L, MB21D2, PIGZ, LMLN, ZNF141, ENSG00000248564, AC079140.6, IDUA, MXD4, HTT, MRFAP1L2, LINC02482,
MRFAP1L1, AC097382.3, GRPEL1, ARAP2, N4BP2, ENSG00000205794, AC095057.3, LINC02265, NIPAL1, CNGA1, CRACD, IGFBP7, IGFBP7-AS1, AC111197.1, COX18, CXCL1, EREG, BTC, STBD1, ENSG00000289515, SEPTIN11, ENSG00000289586, KLHL8, METAP1, DAPP1,
EMCN, CISD2, SLC9B2, PAPSS1, ETNPPL, COL25A1, COL25A1-DT, PLA2G12A, SYNPO2, TNIP3, ANXA5, ENSG00000248394, SCOC, IL15, GAB1, SMARCA5, LSM6, ARHGAP10, ENSG00000288637, MND1, GLRB, TMEM192, FBXO8, CEP44, VEGFC,
STOX2, AC099343.2, ACSL1, ENSG00000286256, UFSP2, CFAP96, OTULINL, BASP1, BASP1-AS1, LIFR, LIFR-AS1, MIR3650, PTGER4, ENSG00000248668, CCDC152, CCL28, ESM1, GZMA, ENSG00000248727, SREK1, AC025442.1, OCLN, FCHO2, ENSG00000272081, HMGCR,
AC008897.2, ARSB, ENSG00000289462, NR2F1-AS1, RIOK2, AC008883.3, RGMB, ST8SIA4, ENSG00000289912, MACIR, NUDT12, PJA2, ENSG00000271849, TRIM36, LOC107986448, PRRC1, CHSY3, CCNI2, ENSG00000279691, SKP1, AC005355.1, SIL1, MZB1, SMIM33, UBE2D2,
PURA, VTRNA1-1, ENSG00000292256, PCDHGA3, PCDHGC3, SPRY4, LINC01844, SH3RF2, GRXCR2, DCTN4, SMIM3, GALNT10, IL12B, ENSG00000249738, ZBED8, LCP2, GABRP, FGF18, CDHR2, ZNF346, MXD3, PHYKPL, ZNF354C, ENSG00000290043, RUFY1,
MGAT4B, SQSTM1, TRIM52, ENSG00000248275, LINC01600, LINC02521, MIR4645, LINC02525, ENSG00000270504, PXDC1, TFAP2A-AS2, KIF13A, SOX4, TDP2, ACOT13, RIPOR2, LOC105374981, AL133268.2, LINC02980, H4C2, H3C3, H2BC5, ENSG00000289117, H3C6, H3C8,
H4C8, ENSG00000289447, BTN1A1, H2BC15, H2AC15, H3C11, SCAND3, SCAND3-AS1, GABBR1, HCG20, VARS2, ENSG00000285565, SNHG32, BRD2, TAPBP, ILRUN-AS1, TCP11, PPARD, ENSG00000204110, MDFI, UBR2, ENSG00000245261, EXOSC8P1, ENSG00000231881, CDC5L,
RUNX2, CYP39A1, SLC25A27, ENSG00000270761, LOC730101, BEND6, LINC00472, MYO6, ENSG00000286875, NT5E, PNRC1, PNRC1-DT, GPR63, LOC124901497, THEMIS, LAMA2, LINC01013, ENSG00000280155, VNN2, PDE7B-AS1, HECA, ENSG00000232618, AL138916.1, SAMD5, LRP11-AS1,
RAET1K, AL360169.1, SYTL3, Z97205.2, RNASET2, PDGFA-DT, SUN1, TTYH3, MIR589, MEOX2, TSPAN13, TWIST1, AC003986.3, IL6, IL6-AS1, HYCC1, SPMIP4, SNX10-AS1, LINC02981, HOXA11, HOXA11-AS, ENSG00000273961, ENSG00000227014, NOD1, ENSG00000287249,
ANLN, MATCAP2, TRGV9, TRGV2, TRGV1, PHKG1, ENSG00000239985, CCT6A3P, TYW1B, EIF4H, TMEM120A, HSPB1, STEAP2, STEAP2-AS1, BET1, UFSP1, AP1S1, CUX1, ORAI2, NAMPT, NAMPT-AS1, HBP1, PNPLA8, ENSG00000243243, GPR37,
SMO, STRIP2, TMEM140, CNOT4, RNU6-1272P, IFT56, TAS2R6P, TRBV13, ENSG00000288882, EPHA1-AS1, TCAF1, AC005229.4, REPIN1, EIF2AP3, GIMAP5, FASTK, ENSG00000290095, PAXIP1, PAXIP1-DT, INSIG1, INSIG1-DT, LOC105375594, UBE3C, MIR596, LOC105377779,
GS1-24F4.2, XKR5, CLDN23, LOC729732, ENSG00000284613, RNU6-842P, LOC102725080, VPS37A, CNOT7, ATP6V1B2, SORBS3, LOXL2-AS1, PPP2R2A, MIR3622B, MIR3622A, ENSG00000285601, ENSG00000247134, RAB11FIP1, DDHD2, AC084024.4, LETM2, GINS4, GPAT4, ENSG00000253133, AC103843.1,
RGS20, LYN, SGK3, UBE2W, ENSG00000258677, ENSG00000286113, LINC01607, ENSG00000254027, E2F5, ENSG00000260493, MMP16, ENSG00000253553, CPQ, RNF19A, RNU4-83P, LOC101927245, ENSG00000253582, SYBU, ENSG00000281641, SAMD12, CCN3, FBXO32, TMEM65, LOC105375743, SQLE,
SQLE-DT, TRIB1, ENSG00000253111, LINC00861, ENSG00000289316, ST3GAL1, ENSG00000261220, PTK2, TOP1MT, GSDMD, GFUS, GPAA1, TONSL, PDCD1LG2, BNC2, ELAVL2, AL161628.1, AQP3, UBE2R2-AS1, MYORG, RPP25L, DNAJB5, FXN, ENSG00000285130, TRPM6,
GCNT1, LINC02872, BICD2, LOC101927993, CARD19, PTCH1, LOC112268039, PRXL2C, ZNF782, AL499604.1, MSANTD3, SLC44A1, RAD23B, GNG10, WHRN, TNFSF8, AL359636.1, AL359636.2, MIR181A2HG, NR6A1, HSPA5, HSPA5-DT, ENSG00000229582, PBX3, SLC27A4,
UBE2V1P4, PRRC2B, MED27, NTNG2, MED22, RPL7A, PPP1R26, NALT1, MIR4674, EGFL7, TMEM141, ENSG00000272896, RABL6, NPDC1, MAN1B1, MAN1B1-DT, ARRDC1, ENSG00000283411, P2RY8, HCCS, HCCS-DT, ENSG00000282840, PIGA, BCOR, NDP-AS1,
CHST7, RP2, ENSG00000288759, UBA1, OTUD5, ENSG00000288908, RNU6-722P, TFE3, USP27X-DT, USP27X, SHROOM4, PJA1, IL2RG, ENSG00000285171, CHIC1, MAP2K4P1, XIST, ENSG00000278039, TIMM8A, GLA, HNRNPH2, LL0XNC01-250H12.3, TSC22D3, LOC105373334, ENSG00000235189,
RBMX2, ENOX2, RTL8A, HTATSF1, MTM1, ABCD1, TXLNGY, BCORP1, KDM5D, KDM5D-DT, AL645608.8, AL162741.1, SSU72, SSU72-AS1, NADK, RNF207, ENSG00000226944, GPR153, CAMTA1, VAMP3, ENSG00000290109, CTNNBIP1, UBE4B, KIF1B, CENPS,
CENPS-CORT, AL139424.1, TNFRSF1B, MIR7846, ENSG00000235084, ENSG00000237301, FBLIM1, EPHA2, ENSG00000186301, ENSG00000288636, UBXN10, HP1BP3, ENSG00000236216, ENSG00000283234, ZNF436, ZNF436-AS1, E2F2, FUCA1, SRSF10, ENSG00000232298, MAN1C1, AUNIP, AL033528.2, CD52, HMGN2,
SYTL1, AL353622.2, SNORA16A, TMEM200B, AL354919.2, LOC128031832, CCDC28B, NHSL3, TMEM54, MAP7D1, OSCP1, CDCA8, RHBDL2, BMP8B, LOC101929536, LOC130932201, PPT1, RLF, CITED4, FOXJ3, ENSG00000288955, ATP6V0CP4, AL139289.3, CDC20, CDC20-DT,
ELOVL1, ENSG00000288772, HYI, HYI-AS1, ARTN, TMEM53, ARMH1, ENSG00000289407, MAST2, RAD54L, PDZK1IP1, FOXD2, RPL9P12, AK4, DNAJC6, ENSG00000290094, SGIP1, GNG12, DEPDC1, DEPDC1-AS1, CTH, GIPC2, PTGFR, TTLL7, SAMD13,
ODF2L, PKN2, PKN2-AS1, TGFBR3, EVI5, FNBP1L, F3, ENSG00000288736, ATXN7L2, CYB561D1, AMIGO1, GSTM1, CHI3L2, CTTNBP2NL, MOV10, MAGI3, OLFML3, TENT5C, TENT5C-DT, TBX15, ENSG00000233586, AC246785.3, LIX1L, RNVU1-3, H2AC20,
RNU2-17P, CIART, ENSG00000289041, GOLPH3L, PI4KB, AL391069.3, TDRKH, TDRKH-AS1, S100A6, S100A3, S100A1, S100A13, IL6R-AS1, UBQLN4, NTRK1, LOC101928264, F11R, NOS1AP, MGST3, AL358115.1, GPA33, MPZL1, Z99943.1, ENSG00000250762, GPR161,
SLC19A2, Z99572.1, TOR3A, KIAA1614, ENSG00000289581, COLGALT2, TSEN15, AL445228.1, BRINP3, BRINP3-DT, RGS2, LHX9, SHISA4, CYB5R1, ENSG00000288925, AL592146.1, REN, ENSG00000226330, MAPKAPK2, CD55, TRAF5, FLVCR1, FLVCR1-DT, KCTD3, LINC01703,
ENSG00000270598, PARP1, RPS18P3, OBSCN-AS1, TARBP1, AL139280.1, ENSG00000291045, IL15RA, MIR3155A, MIR3155B, LINC02649, PRKCQ, ENSG00000285988, SEC61A2, OPTN, CCDC3, ENSG00000289266, NMT2, HACD1, MRC1, MSRB2, ENSG00000286924, OTUD1, AL512603.2, ENSG00000289188
